Organism: Bos taurus
Source: Gene Ontology annotations
Aspect: biological process
Evidence codes: IBA biological aspect of ancestor

Genes annotated directly (2):
- FGA (fibrinogen alpha chain): involved in, IBA
- FGG (fibrinogen gamma chain): involved in, IBA

GO term: blood coagulation, common pathway
A protein activation cascade that contributes to blood coagulation and consists of events leading from the formation of activated Factor Xa by either the intrinsic or extrinsic pathway, to the formation of active thrombin, the cleavage of fibrinogen by thrombin, and the formation of cleaved fibrin into a stable multimeric, cross-linked complex.
Identifier: GO:0072377
Parent terms: is a protein activation cascade; part of blood coagulation, fibrin clot formation
